Organism: Rattus norvegicus
Source: MSigDB C2, Enrichment Map gene sets
Note: members projected from human orthologs

Genes (21):
Csnk2a1, Map2k1, Mapk8, Lck, Il2rg, Sos1, Jun, Shc1, Stat5b, Il2ra, Il2, Fos, Hras, Grb2, Jak3, Mapk3, Jak1, Raf1, Stat5a, Syk, Elk1

Pathway: BIOCARTA_IL2_PATHWAY
